Organism: Caenorhabditis elegans
Source: WormEnrichr library GO Molecular Function AutoRIF
Set type: genes linked to the term through PubMed papers that mention both

Genes (67):
mrpl-36, col-63, nob-1, ttx-3, col-138, let-60, elt-3, skn-1, egl-1, sem-4, arl-1, unc-27, elt-1, kri-1, pop-1, lag-1, rme-8, lin-28, nhr-67, rpl-8, daf-12, unc-62, snr-3, vit-2, nmy-1,
col-38, elt-6, nlg-1, elt-7, elt-2, blmp-1, tni-3, php-3, hsp-90, somi-1, lin-41, lin-29, dmd-3, dao-5, hsf-1, fkh-9, ced-13, daf-2, xol-1, col-49, oxi-1, egl-18, end-3, dnj-24, elt-4,
nhr-25, sem-2, ahr-1, mab-10, eor-1, daf-16, hbl-1, cep-1, end-1, wdr-23, hsp-12.2, mab-3, nmy-2, tos-1, kle-2, cdc-42, lin-14

Gene list: transcription regulatory region DNA binding (GO:0044212)
